Organism: Mus musculus
Source: Mouse Genome Informatics, Mammalian Phenotype annotations of single-gene genotypes

Genes whose perturbation gives this phenotype (4):
- Id1 (inhibitor of DNA binding 1, HLH protein): Id1<tm1Zhu>/Id1<tm1Zhu> PMID:17717145
- Pald1 (phosphatase domain containing, paladin 1): Pald1<tm1Vlcg>/Pald1<tm1Vlcg> PMID:29133847
- S100a1 (S100 calcium binding protein A1): S100a1<tm1Jhh>/S100a1<tm1Jhh> PMID:25395393
- Psen2 (presenilin 2): Psen2<tm1Bdes>/Psen2<tm1Bdes> PMID:10518543

Phenotype: increased lung endothelial cell apoptosis
acceleration in the timing or in the number of endothelial cells in the pulmonary vasculature undergoing programmed cell death
Identifier: MP:0011141
Synonyms: abnormal lung microvascular endothelial cell apoptosis; abnormal pulmonary endothelial cell apoptosis
Parent terms: is a abnormal lung endothelial cell physiology; is a increased lung apoptosis
